microRNA: gga-miR-12264-5p
Species: Gallus gallus
Database: miRDB v6.0
Method: targets predicted by MirTarget, scored from 50 to 100; a score above 80 is most likely real

Predicted targets, score 80 to 90 (40):
IL1RAPL2, TMEM144, SLC39A10, PSME3, RAD51B, RBFOX1, PAIP1, CDH11, CDR2, CDH5, CRMP1, LIN9, VAT1L, RBM12, PSMD13, DACH2, WDR12, COL4A1, TMEM128, NSUN3, COG3, YME1L1, DVL1, VAMP1, LNPEP,
USP15, IPO5, CDC37L1, CAT, CDK14, YWHAB, TWF1, TMC1, GABARAPL2, VOPP1, MYCL, THRAP3, PODN, CBP2C1, TIAL1

Predicted targets, score 90 to 100 (22):
- ONECUT2 (one cut homeobox 2)
- MPPED1 (metallophosphoesterase domain containing 1)
- MBP (myelin basic protein)
- APPBP2 (amyloid beta precursor protein binding protein 2)
- TAFA2 (TAFA chemokine like family member 2)
- SMS (spermine synthase)
- KCTD9 (potassium channel tetramerization domain containing 9)
- PICALM (phosphatidylinositol binding clathrin assembly protein)
- MIER3 (MIER family member 3)
- BCLAF3 (BCLAF1 and THRAP3 family member 3)
- MAFG (MAF bZIP transcription factor G)
- FBXO11 (F-box protein 11)
- UBL3 (ubiquitin like 3)
- UBE2E3 (ubiquitin conjugating enzyme E2 E3)
- NPAT (nuclear protein, coactivator of histone transcription)
- KDELC1 (KDEL motif containing 1)
- C5orf22 (C5orf22)
- INCENP (inner centromere protein)
- LYPLA1 (lysophospholipase 1)
- PTCHD3 (patched domain containing 3)
- BMP5 (bone morphogenetic protein 5)
- NFIL3 (nuclear factor, interleukin 3 regulated)

Transcript models since retired from RefSeq, score 80 or more (42):
XM_001234280, XM_004940192, XM_004945336, XM_004945338, XM_004945340, XM_004949600, XM_015275703, XM_015277072, XM_015277581, XM_015277823, XM_015277824, XM_015278639, XM_015280234, XM_015280235, XM_015280293, XM_015280478, XM_015280479, XM_015280708, XM_015280734, XM_015280738, XM_015280742, XM_015280746, XM_015281666, XM_015281965, XM_015282693,
XM_015286805, XM_015286807, XM_015287545, XM_015288399, XM_015288709, XM_015291208, XM_015292499, XM_015294589, XM_015294593, XM_015294594, XM_015294595, XM_015296456, XM_015296683, XM_015296684, XM_015296685, XM_015298360, XM_425704
